cardiac vascular smooth muscle cell differentiation
Homo sapiens, miEAA, miRPathDB GO Biological process mature

microRNAs (16):
hsa-miR-199a-5p hsa-miR-200a-3p hsa-miR-200b-3p hsa-miR-101-3p hsa-miR-4520-3p hsa-miR-4529-3p hsa-miR-4520-2-3p hsa-miR-140-5p hsa-miR-296-5p hsa-miR-429 hsa-miR-203a-3p hsa-miR-200c-3p hsa-miR-181a-5p hsa-miR-145-5p hsa-miR-5701 hsa-miR-9-5p
